acute chest syndrome
Homo sapiens, Rat Genome Database disease ontology annotations

A lung disease that involves a vasoocclusive crisis of the pulmonary vasculature seen in patients with sickle cell anemia. The crisis is initiated by a lung infection, and the resulting inflammation and loss of oxygen tension leads to sickling of red cells and further vasoocclusion. The disease has symptom fever, has symptom pleuritic chest pain, has symptom tachypnea, has symptom cough, has symptom hypoxemia, has symptom marked leukocytosis, and has symptom diffuse infiltrates on chest radiograph.

Identifier: DOID:1584
Synonyms: acute chest syndrome in sickle cell disease; Acute Chest Syndromes
Parent terms: is a sickle cell anemia; is a syndrome; is a lung disease; is a Respiration Disorders
Evidence codes: IAGP association of genotype and phenotype

Genes annotated directly (7):
- HBB (hemoglobin subunit beta): IAGP PMID:23952145
- GSTM1 (glutathione S-transferase mu 1): susceptibility, IAGP PMID:23590899
- GSTT1 (glutathione S-transferase theta 1): susceptibility, IAGP PMID:23590899
- NOS3 (nitric oxide synthase 3): susceptibility, IAGP PMID:14687036; IAGP PMID:25263931
- VEGFA (vascular endothelial growth factor A): susceptibility, IAGP PMID:22925497; IAGP PMID:25130874
- HMOX1 (heme oxygenase 1): IAGP PMID:22966170
- CTTN (cortactin): severity, IAGP PMID:35181549
